# SNARE interactions in vesicular transport

Organism: Caenorhabditis elegans
Source: WormEnrichr library KEGG 2019
Set type: genes taking part in a curated pathway

Genes (25):
- syx-4 (Putative syntaxin-4)
- snb-5 (Synaptobrevin-like protein 5)
- use-1 (Vesicle transport protein USE1)
- syx-18 (t-SNARE coiled-coil homology domain-containing protein)
- snap-29 (Soluble NSF attachment protein 29)
- snb-7 (V-SNARE coiled-coil homology domain-containing protein)
- syx-17 (t-SNARE coiled-coil homology domain-containing protein)
- nbet-1 (BET1 homolog)
- syx-5 (Putative syntaxin-5)
- unc-64 (Syntaxin-1A homolog)
- memb-1 (Golgi SNAP receptor complex member 2 homolog memb-1)
- vamp-7 (V-SNARE coiled-coil homology domain-containing protein)
- syx-3 (Putative syntaxin-3)
- sec-22 (Vesicle-trafficking protein SEC22b)
- snb-1 (Synaptobrevin-1)
- gos-28 (Golgi SNAP receptor complex member 1)
- sec-20 (Sec20 C-terminal domain-containing protein)
- vamp-8 (V-SNARE coiled-coil homology domain-containing protein)
- snb-6 (V-SNARE coiled-coil homology domain-containing protein)
- syx-2 (Putative syntaxin-2)
- syx-6 (Putative syntaxin 6)
- memb-2 (Golgi SNAP receptor complex member 2)
- syx-16 (t-SNARE coiled-coil homology domain-containing protein)
- ykt-6 (synaptobrevin family protein)
- vti-1 (t-SNARE coiled-coil homology domain-containing protein)
